TBR1 (T-box brain transcription factor 1)
Homo sapiens, ChEA3 tissue library, osteoblast

Content: genes co-expressed with the factor in samples of this tissue

Co-expressed genes (300):
AC004386.4 MSI1 HMGN1P14 FOXB1 RP11-350G24.2 FGF8 ABC7-42418200C9.1 HNF1B LRTM1 ELAVL3 AC008686.1 MTHFD2P1 DPP6 CDH19 OPRK1 RP11-43P5.1 MINAR2 FFAR2 RPGRIP1 GRIA4 PPM1N GCM1 RPS3AP46 FABP5P3 ADAMTS18
RP11-93O17.2 GRM3 IFNL3P1 SLC25A48 OR8B5P KLLN LILRB1 AC091493.1 SCUBE1 NMUR2 UBTFL9 CELF4 NOVA1 ADRB1 RP11-113I24.1 NIFKP4 FAM110D EEF1A1P31 TEDDM1 SIX3 AC073055.2 EFR3B CHST5 RP11-628J14.1 GPR35
IL1RAPL1 CELF5 MTCO1P12 BCDIN3D ANKS1B CRB1 AC018892.3 UTS2 USP27X RP11-529A4.4 ADAMDEC1 CTD-2285G11.1 ATP8A2 SIGLEC9 PSG2 RALA SLC45A2 AC063979.1 ASH2LP1 CTD-2049O17.1 NDUFS5P2 OR13C5 RP11-210L7.1 RP11-325O24.1 RP11-440D17.2
ALG1L14P APOOP4 ARF4P4 B4GALNT2P1 BNIP3P23 CCNHP1 CFTRP1 MRPS35P2 MTCYBP11 OR2L6P OR2V1 OR5H7P RBM48P1 RP11-265D20.1 RP11-342A23.1 RP11-585K6.2 RP11-856M7.7 CFL1P7 CTD-2309H9.4 GSTA11P QTRT1P1 RP11-790I12.4 TRBV24OR9-2 IL36B DCDC2C
OOSP1 AC018512.1 UBTFL11 CLEC19A AC009237.17 AC009238.7 CUBNP2 SPRR2A C3orf85 TFEC IL36RN TRBV30 MORC1 MEMO1P4 GPR85 SPANXN3 RP13-977E11.1 GUCA1C SOX17 PGAM1P1 OOSP2 AC009518.3 CYLC1 MTATP6P31 OR4C15
RP11-131O15.2 CNOT4P1 RP11-419M24.4 OR9I2P PAX5 HTR2C RP11-383B24.3 HSPD1P14 CTTNBP2 RP11-84O12.3 PNLIPRP3 RAP1GAP SERPINA9 MIR9-1HG VDAC1P10 SLC22A9 FBXL16 MTHFD2P3 IL36A RP11-407A16.1 RP1-34L19.1 CYP11B2 MTND4P5 KCNA3 CEACAMP10
RP11-747H12.1 DIRC1 RP11-261B23.1 RP11-299H22.3 PCDH17 RP1-253B10.1 TRIM51HP RP5-928E24.4 CEACAMP7 SULT1A1 ZPR1P1 RP11-329N22.2 P2RY13 LRRN3 CXCL9 MTCO3P24 RP11-241F15.9 MS4A2 PPFIA3 SMCO3 TRIM45 RPSAP34 MOSPD1 AC010731.4 RP11-93L14.1
SUPT20HL2 PHEX RHOXF2B TM4SF19 LCP1 AKR1C5P ODAPH NALF2 RPL17P12 UBXN10 SERPINB2 RP11-521D12.4 SCG2 SEZ6 CTD-2320J21.1 ABCB10P4 STOX2 KRTAP2-4 RP11-126O22.5 THEM7P SERPINA12 RRAGD CCDC175 IMMP1LP2 KCTD4
SOD1P3 GIPC2 NAP1L2 NR3C2 SOD1P2 COL6A6 RP11-151H2.1 OR4A16 SLCO2B1 TMPRSS11B RP1-97D16.1 P2RY1 RGS3 ZNF66 RP5-964H19.2 VIPR1 ENTHD1 HMGN1P18 FRG2MP AICDA RP11-109G23.1 MPZL3 MUC7 HAO1 NOVA2
RP11-72M10.4 HCN4 KIF1A SIGLEC6 FRG2KP CDHR1 RP3-455H14.1 AC023347.2 AC073387.2 ANKRD34B RP11-564P9.1 CCRL2 FTH1P6 PNMA6A RAB6D HORMAD2 CYCSP35 PCDHA13 DTX1 AC073135.7 SEPTIN14P13 SEPTIN14P3 SEPT14P9 SCAMP5 PAK5
CTD-2028E8.1 PGAM1P4 RP11-178H8.3 SIGLEC18P AC073465.3 OR13G1 SNURF KCTD8 DBX1 AC002429.5 HS3ST2 ATP6V0E1 ZNF286B RXFP3 PPP2R2C DDX39BP2 GPR27 LL0XNC01-131B10.2 GRM8 RSL24D1P9 KCNA2 EPHX4 GDAP1 SLC44A5 B4GALNT1
HMGB3P8 L1TD1 RPL39P34 XRCC4 P2RY10 AC007679.1 NXNP1 TBC1D7 NPTXR KCNJ3 EIF3EP2 SC5D CYB561A3 CH507-42P11.2 RNF128 SYCP3 SDK2 VPS26A RIPPLY3 LIPA FAM174B BCL10 FCER2 UBTFL6 SCIN
